Transcription factor: ZNF680 (zinc finger protein 680)
Species: Homo sapiens
Database: ChEA3 tissue library, lung
Content: genes co-expressed with the factor in samples of this tissue

Co-expressed genes (300):
ZNF107, ZNF254, ZNF736, SHOC1, RIF1, UBA6, U2SURP, MTRNR2L1, ZNF678, ZNF91, ERBIN, ZNF43, ZNF841, ARFGEF1, FRYL, PRR14L, MGA, BNIP3P42, SNX13, LTN1, ZNF525, ZNF460, ZNF451, BNIP3P24, BNIP3P39,
TBL1XR1, CD2AP, HELZ, CEP350, RIMBP3C, CTD-2245F17.3, ZZZ3, CHD7, ZNF681, ZNF92, PHIP, ATR, RP11-255H23.2, UBE2W, BNIP3P22, CEP295, LRBA, DICER1, UBR5, AKAP9, TAS2R64P, ZMYM2, ZNF544, ZNF702P, ZNF782,
UHMK1, ARHGAP5, RLIM, FHIP1A, BDP1, MDN1, ALMS1, ZNF732, RP11-21M7.2, ZNF138, VCPIP1, KMT2C, MTRNR2L12, PALS1, MTRNR2L11, ANKRD36, ERCC6L2, ERCC6, GLS, CXADR, SMG1P1, ZNF730, TRIP11, MED13, RANBP2,
FANCM, ZBTB10, PTBP3, ERI2, ZNF676, MTRNR2L8, KNTC1, AC159540.14, ATAD2B, TMED8, UBR3, ASH1L, ZNF443, TBK1, PATJ, BRWD1, RP11-181D18.4, TBC1D30, ZNF28, CRYBG3, TPR, PDS5A, RP11-1023L17.1, SP3, BPTF,
RP1-106C24.1, SCAF11, ATF7IP, USP25, LNPEP, NIPBL, BIRC6, ANLN, DNAH14, LPP, PHF14, HEATR1, HOOK1, EGLN3P1, ARL5A, ZNF559, CEP192, LANCL2, TOPBP1, RP11-758M4.3, TMEM14EP, ZNF117, AZIN1, MTR, THOC2,
RPL9P16, ZNF418, PKN2, ZBTB44, ALG13, CREB1, SMC4, ATP6V1C1, RANBP17, CHD9, SMC5, ZNF644, ZMYM1, ZNF148, EIF4A2, DTX3L, SLC44A5, USP24, GPBP1L1, G3BP1, RP13-492C18.2, KRIT1, ELK4, BRIP1, ZNF292,
AVL9, TEX15, CT45A8, ZNF486, SACK1A, NBEAL1, CEP128, ASXL2, TMEM33, ANKRD36C, CPLANE1, MTRNR2L6, ANAPC1, RP11-556O9.3, CENPI, CTD-2540L5.9, BRWD3, CHD6, SMARCAD1, OPA1, MYSM1, RNF169, BRCA2, CHD8, DLG1,
NRIP1, DMXL1, RBAK, ZNF195, ZNF141, CLOCK, TAS2R30, BAZ2B, STAU2, ATRX, ZNF407, ZNF417, ZBTB41, NUP205, ANKRD36B, TDRD9, CENPC, KNL1, ZNF845, SLF2, RP11-478C6.6, VPS41, RP11-157K17.5, LMBRD2, ZNF484,
NF2, BNIP3P10, USP45, ZNF714, CT45A9, GSTCD, ZNF528, PDIK1L, ZNF737, USP34, ERV3-1, AHR, CENPE, FIGNL1, BRWD1P3, PPP2R5E, ALG10B, NUP155, TUT4, ZNF708, CCSER1, ZNF33A, EFR3A, AHCTF1, KATNBL1P3,
SETX, LCORL, EGFR, MRPS28, TAS2R43, RP11-601H16.1, ZNF41, SPICE1, GTF3C3, CDK13, WDR36, SMG1, ZNF160, RP3-344J20.1, NPAT, SASS6, WDFY3, INTS8, ZNF552, ZC3H11A, NF1, STIL, RALGAPA1, COA1, KIF20B,
DIP2B, BLTP1, ASPM, ZFP62, RP11-274B21.1, ZNF248, LIN7C, MIS18BP1, NOTCH2NLA, TSHZ2, PHF3, ZNF718, XRN1, G2E3, DMTF1, DYNC2H1, ZBED6, PLLP, LCOR, RFC1, ZNF85, PIP4K2C, SCAF8, PARP14, MKLN1,
NSD1, KCNQ3, NRSN1, CEP57, PUS7L, RASAL2, ADGRV1, XPO4, RICTOR, HSPD1P11, CSPP1, YBX1P7, ANKIB1, CEP97, TASOR, VOPP1, XAGE1B, PRPF40A, MTATP6P19, CEP70, GAPVD1, AC009310.1, PGM2, TOR1AIP2, HLTF
